Organism: Homo sapiens
Source: ChEA3 tissue library, heart
Content: genes co-expressed with the factor in samples of this tissue

Co-expressed genes (300):
MON1A, TRADD, ZDHHC1, CTSF, CD81, SCAMP3, MCOLN1, P2RX5, JOSD2, SLC49A3, MAP3K10, STX4, ADAM15, B4GALNT1, RIN3, GHDC, SLC15A3, PDE4A, PSAP, SNCG, IL17RC, PPM1M, STOML1, TBC1D10A, EVI5L,
S100A6, TMEM219, CCDC61, TMEM255B, C2CD2L, SCO2, IFI27, CASTOR1, ITPK1, MAP7D1, SPTBN4, STK32C, UBE2F, CORO2B, AGFG2, CPQ, UBE2M, ZFYVE21, FXR2, IPO13, TWF2, POMGNT1, OPTN, LRRC23, MUL1,
RMDN3, NOP10, ALKBH3, RP11-343C2.11, TNFSF12, PCYT2, ACADVL, MAP2K3, MIR1199, IFT46, BECN1, PARD6A, ASIP, GET3, CRACDL, MRPL53, SEPTIN4, VILL, ZNF622, MBD2, REM1, CCDC167, TMEM175, FLT3LG, CD79B,
MRPS15, PRDX5, TSKS, MTMR14, HTATIP2, RNF167, PSEN2, WASHC3, PMVK, RNF135, ZNF576, DDRGK1, RP11-793H13.10, CCDC159, AIFM2, ARMC7, PYCR2, EIF1, IL34, TDRD7, SH3BP5L, TMEM222, BAD, KRABD1, RMC1,
HEXIM2, PPP1R12C, LAMTOR2, MAPKAPK2, UQCRC1, TRIM8, PPP6R2, ZFAND2B, PPP1R14A, FAM149A, C11orf68, MFGE8, NAA80, PEX11G, C8G, HFE, VASP, TFPT, SHLD1, IFRD2, SHARPIN, FAM229B, WDR25, SPMIP6, TFB2M,
NMB, COX7A1, ABI3, AUP1, HDAC11, TMED1, EPHX1, ZNF707, ANGPTL5, TMEM63C, MTIF3, RTF2, GUK1, VSIR, BAIAP2, HCST, TSPAN17, BLVRA, GMPR, EAF2, CCDC47, RAB3IL1, IL36R, COX7A2, ACBD4,
SMPD1, TLE5, BOLA3, TRIP10, ADCY3, TSPO, ENKD1, ZCWPW1, B4GALT7, RNF130, TRIM21, UQCR10, UBTD1, OCEL1, ARPC4-TTLL3, C1orf54, PNPLA6, INTS9, FAM234A, IL20RA, ECSIT, USP20, MCF2, ATP6V0B, ARPC5L,
PSMB10, C11orf52, GCAT, CD247, ZNF653, ANXA11, TYROBP, CLTB, MAPKAPK3, PSME1, CTU1, KAT5, FGD3, CCDC107, ZNF18, TSNARE1, GGT5, MYL2, DCPS, CCDC22, ZNF524, RHOC, SYVN1, ADCK2, GAS2L1,
NTNG2, PMF1-BGLAP, TMEM8B, GFAP, TMEM54, NADK, FAH, SMIM29, HPCAL1, SIRT2, IL15RA, ZHX1-C8orf76, NR1H2, NFKB1, RAP1A, CD151, DHRS12, FAM81B, RABEP2, CCDC124, ABTB1, CRHR2, RHBDF2, CCDC158, SUN2,
ARHGAP9, ST3GAL4, TTC38, DPEP2, ESRRA, TRMT61B, SOX9, ACP2, IMP4, CD3E, MPP1, MAT2B, BLVRB, LYG1, GMPPA, ETFDH, LRP5L, SLC17A7, SLC25A42, ANKRD13B, MAPK11, PITPNM1, MAPRE3, TREM2, CFAP36,
MRPS10, S100A2, ATOX1, INPP5K, LDLRAP1, LRPAP1, ANKRD35, FCSK, STK11IP, TUFM, ARHGAP25, ATOH8, SLC2A4RG, MYPOP, NPM2, CIAO3, KIF19, ZNF446, RP11-2C24.9, AZIN2, CHURC1, ZNF213, CATSPER3, ARAF, MAP3K3,
SELENOM, PRRG2, ZMYND15, KCNAB2, MANBAL, SPR, RASAL3, INO80B, CNRIP1, ABCC8, TREX1, ULK3, ATP5MF-PTCD1, FBF1, VPS26B, SH2D2A, CCND3, FAM50A, AGPAT2, GTF3C6, TTC21A, CREB3, ZBTB47, BATF2, POU6F1

Transcription factor: KCNIP3 (potassium voltage-gated channel interacting protein 3)
